Organism: Mus musculus
Source: miEAA, miRPathDB GO Molecular function mature

microRNAs (3):
mmu-miR-1932, mmu-miR-450a-5p, mmu-miR-713

microRNA set: DNA-binding transcription activator activity RNA polymerase II-specific
